EF-hand 5
Homo sapiens, Enrichr library Pfam Domains 2019

Set type: genes whose proteins contain a domain or belong to a family
Resource: https://pfam.xfam.org/

Genes (21):
SLC25A23 RASGRP3 FKBP9P1 CALU PRKCSH CHP2 PDCD6 FKBP10 RCN3 NECAB3 USP32 RCN1 RCN2 GUCA1B MICU1 SCGN SDF4 MYL7 CAPN3 FKBP7 PLCD4
